Factor: TRPS1 (transcriptional repressor GATA binding 1) (part 1 of 14)
Species: Homo sapiens
Database: GTRD 20.06
Method: at least one ChIP-seq meta-cluster of the factor in the promoter, -1000 to +100 bp from the transcription start site

Bound genes (34882):
5S_rRNA, 7SK, A1BG, A1BG-AS1, A2M-AS1, A2ML1, A3GALT2, A4GALT, AAAS, AACS, AACSP1, AADACL3, AADACL4, AADACP1, AADAT, AAGAB, AAK1, AAMDC, AAMP, AANAT, AAR2, AARD, AARS1, AARS2, AARSD1,
AASDH, AASDHPPT, AASS, AATBC, AATF, ABALON, ABAT, ABCA1, ABCA10, ABCA11P, ABCA12, ABCA13, ABCA15P, ABCA17P, ABCA2, ABCA3, ABCA4, ABCA5, ABCA7, ABCA8, ABCB1, ABCB10, ABCB4, ABCB6, ABCB7,
ABCB8, ABCB9, ABCC1, ABCC10, ABCC11, ABCC12, ABCC13, ABCC2, ABCC3, ABCC4, ABCC5, ABCC5-AS1, ABCC6, ABCC6P1, ABCC8, ABCC9, ABCD1, ABCD3, ABCD4, ABCE1, ABCE1P1, ABCF1, ABCF2, ABCF3, ABCG1,
ABCG2, ABCG4, ABCG5, ABCG8, ABHD1, ABHD10, ABHD11, ABHD12, ABHD12B, ABHD13, ABHD14A, ABHD14A-ACY1, ABHD14B, ABHD15, ABHD16A, ABHD17A, ABHD17B, ABHD17C, ABHD18, ABHD2, ABHD3, ABHD4, ABHD5, ABHD6, ABHD8,
ABI1, ABI2, ABI3, ABI3BP, ABITRAM, ABL1, ABL2, ABLIM1, ABLIM2, ABLIM3, ABO, ABR, ABRA, ABRACL, ABRAXAS1, ABRAXAS2, ABT1, ABTB1, ABTB2, ABTB3, AC000035.1, AC000067.1, AC000120.1, AC000123.1, AC000403.1,
AC001226.1, AC002044.1, AC002056.2, AC002059.1, AC002094.4, AC002128.1, AC002128.2, AC002310.2, AC002310.4, AC002347.2, AC002368.1, AC002375.1, AC002384.1, AC002398.1, AC002398.2, AC002401.1, AC002401.3, AC002401.4, AC002428.2, AC002456.1, AC002465.1, AC002470.1, AC002472.1, AC002480.2, AC002480.4,
AC002511.1, AC002511.2, AC002550.1, AC002551.1, AC002553.1, AC002553.2, AC002558.2, AC002563.1, AC003043.1, AC003070.1, AC003087.1, AC003092.1, AC003101.2, AC003102.1, AC003659.1, AC003681.1, AC003965.2, AC003982.1, AC003986.1, AC003986.2, AC003988.1, AC003991.1, AC004053.1, AC004054.1, AC004069.1,
AC004080.2, AC004080.4, AC004156.1, AC004160.1, AC004223.4, AC004231.3, AC004233.1, AC004233.2, AC004241.2, AC004241.3, AC004241.4, AC004253.1, AC004253.2, AC004257.1, AC004466.1, AC004466.3, AC004471.1, AC004477.2, AC004477.3, AC004492.1, AC004494.1, AC004520.1, AC004522.3, AC004528.1, AC004528.2,
AC004542.1, AC004543.1, AC004551.1, AC004584.1, AC004584.3, AC004597.1, AC004672.2, AC004691.1, AC004702.1, AC004706.1, AC004771.2, AC004771.3, AC004771.4, AC004775.1, AC004801.3, AC004801.5, AC004803.1, AC004817.1, AC004817.3, AC004825.2, AC004828.1, AC004832.4, AC004832.5, AC004839.2, AC004854.2,
AC004870.2, AC004875.1, AC004882.2, AC004895.1, AC004908.2, AC004917.1, AC004918.4, AC004920.1, AC004973.1, AC004975.2, AC005005.3, AC005005.4, AC005008.2, AC005013.1, AC005019.2, AC005021.1, AC005034.2, AC005042.2, AC005046.1, AC005082.1, AC005096.1, AC005144.1, AC005154.3, AC005154.4, AC005162.2,
AC005180.2, AC005224.1, AC005224.2, AC005225.2, AC005225.3, AC005229.4, AC005253.1, AC005256.1, AC005277.1, AC005277.2, AC005280.1, AC005288.1, AC005304.1, AC005306.1, AC005324.5, AC005329.2, AC005329.3, AC005332.1, AC005332.2, AC005332.4, AC005332.6, AC005339.1, AC005342.1, AC005342.2, AC005355.1,
AC005379.1, AC005381.1, AC005383.1, AC005387.2, AC005391.1, AC005392.1, AC005393.1, AC005480.1, AC005482.1, AC005486.1, AC005519.1, AC005520.5, AC005523.1, AC005529.1, AC005537.1, AC005540.1, AC005544.1, AC005544.2, AC005546.1, AC005562.1, AC005592.1, AC005597.1, AC005606.1, AC005606.2, AC005609.2,
AC005609.5, AC005614.1, AC005616.1, AC005618.2, AC005625.1, AC005695.2, AC005696.1, AC005696.2, AC005703.1, AC005703.2, AC005703.4, AC005722.4, AC005726.1, AC005726.2, AC005726.3, AC005726.5, AC005736.2, AC005740.4, AC005746.1, AC005746.2, AC005746.3, AC005753.1, AC005757.1, AC005759.1, AC005779.1,
AC005779.2, AC005785.1, AC005786.2, AC005789.1, AC005828.3, AC005828.4, AC005828.5, AC005837.4, AC005841.1, AC005856.1, AC005863.1, AC005899.1, AC005899.5, AC005899.6, AC005899.7, AC005901.1, AC005906.2, AC005908.2, AC005912.2, AC005920.1, AC005920.4, AC005921.2, AC005954.1, AC005954.2, AC005972.1,
AC005972.3, AC006003.1, AC006013.1, AC006017.1, AC006026.3, AC006027.1, AC006042.4, AC006058.3, AC006064.1, AC006064.5, AC006076.1, AC006111.1, AC006111.2, AC006115.1, AC006116.10, AC006116.7, AC006116.9, AC006141.1, AC006146.1, AC006148.1, AC006159.1, AC006159.2, AC006205.1, AC006213.2, AC006213.4,
AC006237.1, AC006238.1, AC006262.3, AC006299.1, AC006357.1, AC006372.2, AC006435.3, AC006441.1, AC006441.3, AC006441.4, AC006449.1, AC006449.2, AC006449.6, AC006450.1, AC006450.2, AC006460.1, AC006483.2, AC006487.2, AC006504.1, AC006504.7, AC006511.4, AC006538.1, AC006547.2, AC006581.1, AC006947.1,
AC006960.3, AC006967.2, AC006974.1, AC007001.1, AC007014.2, AC007029.1, AC007036.2, AC007036.3, AC007064.2, AC007114.2, AC007193.1, AC007193.2, AC007216.2, AC007223.1, AC007250.1, AC007272.1, AC007278.2, AC007283.1, AC007292.2, AC007292.3, AC007326.2, AC007333.1, AC007342.1, AC007342.5, AC007347.1,
AC007375.3, AC007378.1, AC007384.1, AC007403.1, AC007405.2, AC007405.3, AC007448.3, AC007491.1, AC007493.2, AC007495.1, AC007496.2, AC007540.1, AC007563.2, AC007566.1, AC007570.1, AC007608.2, AC007619.1, AC007637.1, AC007652.1, AC007656.2, AC007663.3, AC007663.4, AC007684.2, AC007686.2, AC007686.3,
AC007728.3, AC007731.3, AC007780.1, AC007787.1, AC007834.1, AC007849.1, AC007879.4, AC007881.3, AC007906.1, AC007922.1, AC007922.2, AC007922.3, AC007923.1, AC007923.4, AC007938.3, AC007950.2, AC007952.6, AC007991.3, AC007993.2, AC007998.4, AC008026.3, AC008033.3, AC008060.2, AC008060.4, AC008063.2,
AC008073.1, AC008079.1, AC008080.3, AC008083.2, AC008083.3, AC008115.1, AC008115.3, AC008115.4, AC008121.3, AC008147.1, AC008147.2, AC008154.1, AC008250.2, AC008264.2, AC008268.1, AC008269.2, AC008278.1, AC008403.3, AC008406.1, AC008406.3, AC008429.3, AC008438.2, AC008440.3, AC008443.3, AC008443.4,
AC008494.2, AC008494.3, AC008507.2, AC008522.1, AC008525.2, AC008537.2, AC008543.3, AC008543.5, AC008555.3, AC008567.2, AC008569.1, AC008569.2, AC008572.1, AC008608.2, AC008622.2, AC008632.1, AC008635.1, AC008641.1, AC008652.1, AC008655.2, AC008659.1, AC008663.3, AC008667.3, AC008667.4, AC008676.1,
AC008686.1, AC008687.2, AC008703.1, AC008705.2, AC008734.1, AC008734.2, AC008735.1, AC008735.2, AC008735.4, AC008736.2, AC008737.1, AC008738.1, AC008738.2, AC008738.3, AC008738.5, AC008738.7, AC008743.1, AC008750.5, AC008758.2, AC008759.2, AC008760.2, AC008761.1, AC008761.2, AC008763.1, AC008764.5,
AC008764.6, AC008764.7, AC008781.3, AC008799.2, AC008805.2, AC008808.1, AC008825.1, AC008870.1, AC008870.2, AC008875.1, AC008878.3, AC008894.1, AC008895.1, AC008897.2, AC008897.3, AC008906.1, AC008937.3, AC008957.2, AC008957.3, AC008966.2, AC008972.1, AC008992.1, AC008993.3, AC009032.1, AC009034.1,
AC009041.1, AC009041.4, AC009053.2, AC009061.1, AC009063.1, AC009065.1, AC009065.6, AC009065.7, AC009086.2, AC009087.1, AC009088.1, AC009088.2, AC009088.3, AC009090.1, AC009090.3, AC009093.2, AC009093.4, AC009093.6, AC009097.1, AC009097.2, AC009097.4, AC009102.2, AC009107.1, AC009118.1, AC009118.2,
AC009118.3, AC009120.2, AC009120.4, AC009126.1, AC009133.2, AC009133.3, AC009133.4, AC009137.1, AC009137.2, AC009139.2, AC009148.1, AC009159.1, AC009163.7, AC009229.1, AC009229.2, AC009248.2, AC009269.3, AC009269.5, AC009276.1, AC009283.1, AC009303.3, AC009309.1, AC009336.2, AC009365.4, AC009403.2,
AC009407.1, AC009411.1, AC009478.1, AC009486.1, AC009487.1, AC009487.3, AC009495.3, AC009498.1, AC009509.2, AC009511.2, AC009522.1, AC009542.1, AC009560.1, AC009570.1, AC009630.2, AC009630.3, AC009652.1, AC009686.2, AC009716.1, AC009720.1, AC009743.1, AC009779.5, AC009803.3, AC009806.1, AC009812.1,
AC009831.1, AC009852.1, AC009930.1, AC009948.3, AC009950.1, AC009955.2, AC009955.3, AC009955.4, AC009961.1, AC010163.1, AC010196.1, AC010198.1, AC010201.1, AC010205.1, AC010207.1, AC010223.1, AC010247.2, AC010271.2, AC010273.3, AC010280.1, AC010319.3, AC010319.5, AC010320.1, AC010320.3, AC010325.2,
AC010326.3, AC010327.5, AC010333.3, AC010335.1, AC010336.1, AC010336.2, AC010336.3, AC010336.6, AC010401.1, AC010401.2, AC010422.2, AC010451.2, AC010463.2, AC010463.3, AC010487.1, AC010487.3, AC010503.1, AC010503.2, AC010504.1, AC010519.1, AC010525.1, AC010531.3, AC010531.7, AC010536.2, AC010536.3,
AC010538.1, AC010542.2, AC010542.4, AC010542.5, AC010551.2, AC010551.3, AC010595.1, AC010624.2, AC010632.1, AC010632.2, AC010641.1, AC010654.1, AC010719.1, AC010729.2, AC010735.2, AC010745.4, AC010761.1, AC010761.2, AC010761.3, AC010761.5, AC010761.6, AC010768.2, AC010776.2, AC010809.2, AC010834.1,
AC010834.3, AC010883.1, AC010894.3, AC010907.1, AC010907.2, AC010913.1, AC010969.1, AC010969.2, AC010973.1, AC010973.2, AC010974.1, AC010976.1, AC010980.1, AC010997.2, AC010997.3, AC010997.5, AC010998.2, AC011005.4, AC011120.1, AC011287.1, AC011337.1, AC011352.1, AC011352.3, AC011373.1, AC011374.1,
AC011374.2, AC011379.1, AC011396.3, AC011445.1, AC011445.2, AC011455.1, AC011456.1, AC011461.1, AC011462.2, AC011462.3, AC011462.4, AC011465.1, AC011466.1, AC011466.3, AC011468.1, AC011468.5, AC011472.3, AC011473.1, AC011474.3, AC011479.2, AC011479.3, AC011481.1, AC011483.1, AC011484.1, AC011491.2,
AC011491.3, AC011495.3, AC011498.1, AC011498.2, AC011500.3, AC011509.1, AC011509.2, AC011511.3, AC011516.1, AC011601.1, AC011603.3, AC011676.1, AC011676.4, AC011726.3, AC011731.1, AC011815.1, AC011815.2, AC011840.2, AC011840.4, AC011891.2, AC011933.2, AC011939.3, AC011978.2, AC011990.1, AC011997.1,
AC012038.1, AC012055.2, AC012065.3, AC012065.4, AC012073.1, AC012081.1, AC012103.1, AC012150.1, AC012150.2, AC012157.2, AC012181.1, AC012184.1, AC012186.2, AC012306.2, AC012307.1, AC012313.5, AC012313.7, AC012313.9, AC012317.1, AC012322.1, AC012339.1, AC012358.1, AC012358.3, AC012360.2, AC012363.1,
AC012363.2, AC012368.1, AC012368.2, AC012370.1, AC012409.1, AC012409.4, AC012414.5, AC012442.2, AC012451.1, AC012456.1, AC012462.2, AC012464.3, AC012485.1, AC012501.2, AC012506.1, AC012506.2, AC012508.1, AC012508.2, AC012511.1, AC012531.1, AC012557.1, AC012564.1, AC012574.1, AC012588.1, AC012615.1,
AC012615.2, AC012615.5, AC012640.3, AC012668.2, AC012676.1, AC012676.3, AC013248.1, AC013356.3, AC013356.4, AC013394.1, AC013403.2, AC013451.2, AC013468.1, AC013472.2, AC013480.1, AC013509.1, AC013546.1, AC013564.1, AC013565.3, AC013652.2, AC013724.1, AC013726.1, AC013731.1, AC015468.3, AC015563.2,
AC015574.1, AC015631.1, AC015660.2, AC015660.3, AC015712.1, AC015712.4, AC015712.7, AC015726.1, AC015726.2, AC015795.1, AC015802.1, AC015802.3, AC015802.4, AC015802.5, AC015813.1, AC015813.4, AC015818.2, AC015819.1, AC015819.2, AC015845.2, AC015849.2, AC015849.3, AC015849.4, AC015871.4, AC015878.2,
AC015909.3, AC015909.4, AC015911.9, AC015912.1, AC015912.3, AC015917.2, AC015923.1, AC015936.2, AC015977.2, AC016027.1, AC016027.2, AC016027.3, AC016168.1, AC016257.1, AC016396.2, AC016405.1, AC016405.2, AC016526.2, AC016526.4, AC016556.1, AC016590.1, AC016590.2, AC016590.3, AC016687.2, AC016722.3,
AC016735.1, AC016737.1, AC016737.2, AC016738.1, AC016747.3, AC016773.1, AC016831.1, AC016831.5, AC016876.3, AC016877.3, AC016907.2, AC016949.1, AC016957.2, AC017006.1, AC017048.3, AC017074.2, AC017083.1, AC017100.1, AC017104.1, AC017104.3, AC017116.1, AC018358.1, AC018410.2, AC018442.2, AC018450.2,
AC018511.1, AC018511.2, AC018521.2, AC018521.3, AC018521.4, AC018521.6, AC018529.1, AC018552.3, AC018553.1, AC018553.2, AC018557.2, AC018558.1, AC018558.2, AC018607.1, AC018635.2, AC018638.6, AC018638.7, AC018648.1, AC018653.1, AC018653.3, AC018680.1, AC018685.2, AC018690.1, AC018695.2, AC018695.4,
AC018730.1, AC018731.1, AC018742.1, AC018755.1, AC018761.1, AC018761.2, AC018761.4, AC018766.1, AC018809.2, AC018814.1, AC018866.1, AC018878.1, AC018926.1, AC018926.2, AC018926.3, AC019118.2, AC019131.1, AC019193.2, AC019197.1, AC019209.3, AC019211.1, AC019254.1, AC019254.2, AC019257.2, AC019294.3,
AC019349.1, AC020558.1, AC020634.2, AC020656.2, AC020658.2, AC020659.2, AC020661.4, AC020765.2, AC020891.1, AC020891.2, AC020891.3, AC020900.1, AC020905.1, AC020907.4, AC020908.2, AC020908.3, AC020909.3, AC020910.5, AC020911.1, AC020913.1, AC020913.2, AC020913.3, AC020915.1, AC020917.2, AC020917.3,
AC020922.3, AC020922.4, AC020928.2, AC020934.2, AC020978.4, AC020978.5, AC020978.6, AC020978.7, AC020980.1, AC021016.3, AC021087.4, AC021134.1, AC021146.12, AC021188.1, AC021242.3, AC021422.1, AC021439.1, AC021491.1, AC021506.1, AC021534.1, AC021549.1, AC021594.2, AC021678.2, AC021733.2, AC021739.2,
AC021739.5, AC021755.3, AC021818.1, AC022001.3, AC022007.1, AC022034.4, AC022087.1, AC022098.2, AC022098.4, AC022113.1, AC022144.1, AC022146.2, AC022148.1, AC022148.2, AC022150.2, AC022154.1, AC022164.1, AC022165.1, AC022167.2, AC022182.1, AC022182.2, AC022188.1, AC022196.1, AC022201.2, AC022211.3,
AC022364.1, AC022382.1, AC022392.1, AC022395.1, AC022400.2, AC022405.1, AC022447.1, AC022447.3, AC022447.5, AC022447.6, AC022509.3, AC022509.4, AC022535.1, AC022558.2, AC022558.3, AC022613.2, AC022613.3, AC022706.1, AC022726.2, AC022733.2, AC022762.1, AC022784.2, AC022784.3, AC022784.6, AC022915.3,
AC022916.1, AC022916.4, AC022960.2, AC022966.1, AC023078.1, AC023137.1, AC023158.2, AC023194.3, AC023300.1, AC023302.1, AC023310.4, AC023389.1, AC023469.1, AC023469.2, AC023490.2, AC023509.3, AC023511.1, AC023632.5, AC023632.6, AC023669.1, AC023790.2, AC023794.5, AC023794.6, AC023813.1, AC023813.3,
AC023824.1, AC023825.2, AC023830.3, AC023906.2, AC023983.1, AC024075.1, AC024075.3, AC024257.1, AC024267.3, AC024267.6, AC024270.2, AC024270.3, AC024337.2, AC024361.3, AC024451.4, AC024559.1, AC024560.1, AC024560.3, AC024575.1, AC024579.1, AC024581.1, AC024610.2, AC024614.1, AC024614.4, AC024619.1,
AC024619.2, AC024651.2, AC024681.2, AC024884.2, AC024909.1, AC025031.3, AC025031.4, AC025038.1, AC025048.1, AC025154.1, AC025162.2, AC025165.5, AC025171.4, AC025171.5, AC025178.1, AC025183.3, AC025187.1, AC025257.1, AC025262.1, AC025271.4, AC025280.1, AC025283.2, AC025287.2, AC025366.1, AC025423.1,
AC025430.1, AC025437.4, AC025437.5, AC025442.1, AC025521.1, AC025576.2, AC025580.3, AC025752.1, AC025754.1, AC025766.1, AC025810.1, AC025822.2, AC025857.2, AC025946.1, AC026124.2, AC026191.1, AC026202.2, AC026202.3, AC026316.2, AC026333.3, AC026333.4, AC026336.3, AC026356.2, AC026367.3, AC026368.1,
AC026369.2, AC026391.1, AC026414.1, AC026458.2, AC026461.3, AC026462.2, AC026462.4, AC026469.1, AC026470.3, AC026471.1, AC026471.3, AC026471.4, AC026471.5, AC026474.1, AC026495.1, AC026583.1, AC026620.1, AC026691.1, AC026726.1, AC026740.1, AC026765.2, AC026770.1, AC026780.1, AC026785.3, AC026790.1,
AC026803.1, AC026803.2, AC026954.3, AC026992.1, AC027020.2, AC027031.2, AC027088.1, AC027088.2, AC027097.2, AC027117.1, AC027228.2, AC027237.4, AC027243.1, AC027243.2, AC027277.2, AC027279.2, AC027288.1, AC027290.1, AC027307.1, AC027335.1, AC027373.1, AC027449.1, AC027451.1, AC027514.1, AC027575.2,
AC027601.3, AC027601.4, AC027644.3, AC027682.2, AC027682.3, AC027682.5, AC027682.6, AC027763.2, AC027796.1, AC027796.5, AC027801.1, AC027801.3, AC034102.3, AC034102.4, AC034102.6, AC034102.7, AC034114.2, AC034154.1, AC034187.1, AC034206.1, AC034213.1, AC034223.1, AC034229.2, AC034229.3, AC034238.2,
AC034245.1, AC035139.1, AC036176.3, AC037441.2, AC037459.3, AC037487.1, AC037487.2, AC039056.1, AC039056.2, AC040174.1, AC040904.1, AC040914.1, AC040934.1, AC040977.1, AC044784.1, AC044839.3, AC044849.1, AC044873.1, AC046143.2, AC046195.2, AC048341.2, AC048382.1, AC048382.6, AC048383.1, AC051619.4,
AC051619.6, AC051619.7, AC051619.8, AC051649.1, AC053503.4, AC053503.5, AC055716.3, AC055717.2, AC055720.1, AC055811.1, AC055811.3, AC055855.1, AC058791.1, AC061709.2, AC061961.1, AC061975.1, AC061975.4, AC061975.7, AC062015.1, AC062032.1, AC062037.2, AC062039.1, AC063923.2, AC063926.1, AC063947.1,
AC063962.1, AC063965.1, AC063976.1, AC063979.2, AC064801.1, AC064805.1, AC064807.2, AC064807.3, AC064834.1, AC064836.2, AC064836.3, AC064852.1, AC064853.1, AC064871.2, AC064874.1, AC066613.1, AC067747.1, AC067750.1, AC067751.1, AC067930.1, AC067930.3, AC067945.2, AC067960.1, AC067969.2, AC068014.1,
AC068025.1, AC068134.2, AC068189.1, AC068196.1, AC068205.1, AC068205.2, AC068234.3, AC068286.1, AC068295.1, AC068385.1, AC068389.2, AC068418.1, AC068473.2, AC068473.5, AC068492.1, AC068533.3, AC068580.1, AC068594.1, AC068599.1, AC068675.1, AC068724.1, AC068768.1, AC068789.1, AC068790.2, AC068790.4,
AC068790.6, AC068790.9, AC068831.6, AC068888.2, AC068898.1, AC068987.1, AC068987.2, AC069148.1, AC069185.1, AC069209.1, AC069213.1, AC069234.2, AC069234.3, AC069234.4, AC069257.1, AC069285.2, AC069287.2, AC069503.1, AC069503.3, AC069542.2, AC072062.1, AC073046.1, AC073050.1, AC073052.2, AC073094.1,
AC073133.1, AC073133.2, AC073263.1, AC073263.2, AC073283.1, AC073283.2, AC073288.1, AC073288.2, AC073314.1, AC073316.1, AC073323.1, AC073325.1, AC073333.1, AC073389.1, AC073389.3, AC073429.2, AC073476.3, AC073476.4, AC073487.1, AC073508.3, AC073517.1, AC073525.1, AC073530.1, AC073578.2, AC073641.1,
AC073651.1, AC073655.2, AC073657.1, AC073842.1, AC073842.2, AC073862.1, AC073896.4, AC073912.1, AC073912.2, AC073957.1, AC073957.2, AC073964.1, AC074011.1, AC074029.3, AC074032.1, AC074044.1, AC074050.2, AC074050.4, AC074052.2, AC074138.1, AC074194.1, AC074212.1, AC074237.1, AC074257.1, AC074286.1,
AC074389.3, AC076968.1, AC078776.1, AC078777.1, AC078778.1, AC078795.1, AC078795.2, AC078802.1, AC078814.1, AC078828.1, AC078846.1, AC078850.2, AC078852.1, AC078880.4, AC078883.2, AC078909.1, AC078929.1, AC078962.3, AC078980.1, AC079031.1, AC079031.2, AC079070.1, AC079075.1, AC079148.1, AC079171.1,
AC079174.1, AC079178.1, AC079209.2, AC079226.2, AC079305.1, AC079305.3, AC079313.2, AC079322.1, AC079336.1, AC079336.4, AC079354.2, AC079385.3, AC079414.1, AC079414.3, AC079447.1, AC079584.1, AC079598.1, AC079610.1, AC079684.1, AC079760.1, AC079790.1, AC079801.1, AC079834.2, AC079907.1, AC079915.1,
AC079949.1, AC079949.2, AC080013.3, AC080013.5, AC080013.6, AC080038.2, AC080078.1, AC080129.1, AC080162.1, AC080188.1, AC083801.2, AC083806.3, AC083836.1, AC083841.2, AC083841.3, AC083843.2, AC083843.3, AC083862.2, AC083880.1, AC084018.1, AC084018.2, AC084024.3, AC084030.1, AC084036.1, AC084082.1,
AC084083.1, AC084116.1, AC084116.2, AC084117.1, AC084125.1, AC084125.3, AC084211.1, AC084262.1, AC084346.1, AC084365.1, AC084809.1, AC084819.1, AC084824.3, AC084824.5, AC084864.1, AC084866.2, AC084871.1, AC087045.2, AC087071.2, AC087164.1, AC087190.2, AC087190.3, AC087222.1, AC087239.1, AC087276.1,
AC087276.2, AC087289.1, AC087289.2, AC087289.4, AC087289.5, AC087292.1, AC087311.2, AC087354.1, AC087362.1, AC087388.1, AC087392.3, AC087392.5, AC087439.1, AC087477.4, AC087481.3, AC087500.2, AC087501.2, AC087501.3, AC087501.4, AC087518.1, AC087521.1, AC087521.3, AC087588.2, AC087612.1, AC087620.1,
AC087623.1, AC087623.2, AC087623.3, AC087664.1, AC087721.1, AC087741.1, AC087742.1, AC087749.2, AC087752.3, AC087752.4, AC087893.2, AC089984.1, AC089987.2, AC089999.1, AC089999.2, AC090109.1, AC090115.1, AC090164.2, AC090164.3, AC090181.2, AC090193.1, AC090198.1, AC090206.1, AC090260.1, AC090358.1,
AC090360.1, AC090365.1, AC090398.1, AC090409.1, AC090425.3, AC090506.1, AC090510.2, AC090517.2, AC090519.2, AC090527.3, AC090559.2, AC090587.2, AC090589.3, AC090607.5, AC090617.3, AC090630.1, AC090651.1, AC090679.2, AC090739.1, AC090753.1, AC090772.1, AC090772.2, AC090774.2, AC090791.1, AC090802.1,
AC090826.2, AC090844.2, AC090912.1, AC090912.3, AC090922.1, AC090948.2, AC090970.1, AC090970.2, AC090983.1, AC091027.2, AC091045.1, AC091053.1, AC091062.1, AC091133.3, AC091152.2, AC091153.4, AC091163.1, AC091167.5, AC091173.1, AC091179.1, AC091180.3, AC091180.4, AC091180.5, AC091212.1, AC091271.1,
AC091488.1, AC091544.5, AC091563.1, AC091564.2, AC091564.3, AC091564.5, AC091564.6, AC091588.1, AC091588.2, AC091614.1, AC091729.2, AC091736.1, AC091820.2, AC091849.2, AC091887.1, AC091891.1, AC091932.1, AC091946.1, AC091951.2, AC091962.1, AC091965.1, AC092067.1, AC092068.1, AC092068.2, AC092068.3,
AC092069.1, AC092070.1, AC092070.3, AC092112.1, AC092117.1, AC092118.2, AC092119.2, AC092119.3, AC092120.1, AC092127.1, AC092143.2, AC092159.3, AC092168.2, AC092171.2, AC092171.4, AC092265.1, AC092279.1, AC092295.1, AC092296.4, AC092325.1, AC092338.1, AC092354.1, AC092422.1, AC092431.1, AC092435.3,
AC092447.4, AC092468.1, AC092535.4, AC092567.1, AC092574.2, AC092620.2, AC092634.4, AC092653.1, AC092666.1, AC092667.1, AC092674.1, AC092675.1, AC092675.2, AC092687.1, AC092687.2, AC092718.5, AC092720.1, AC092746.1, AC092755.1, AC092800.1, AC092803.1, AC092807.1, AC092807.2, AC092807.3, AC092811.1,
AC092813.2, AC092839.2, AC092849.2, AC092916.1, AC092920.1, AC092941.1, AC092941.2, AC092944.1, AC092966.1, AC093010.2, AC093072.1, AC093083.1, AC093152.1, AC093157.2, AC093248.1, AC093249.2, AC093278.2, AC093281.1, AC093283.1, AC093292.1, AC093297.2, AC093334.1, AC093424.1, AC093458.1, AC093459.1,
AC093496.1, AC093503.1, AC093512.1, AC093520.1, AC093523.1, AC093585.1, AC093620.1, AC093627.1, AC093627.3, AC093627.7, AC093677.2, AC093702.1, AC093726.1, AC093732.1, AC093732.2, AC093734.1, AC093752.2, AC093799.1, AC093802.2, AC093821.1, AC093843.1, AC093904.1, AC093911.1, AC095057.2, AC096536.2,
AC096540.1, AC096543.1, AC096577.1, AC096586.2, AC096588.1, AC096637.1, AC096649.1, AC096677.2, AC096711.2, AC096736.3, AC096745.2, AC096920.1, AC096996.2, AC097358.2, AC097372.1, AC097461.1, AC097468.3, AC097505.1, AC097532.2, AC097639.1, AC097641.2, AC097713.1, AC097724.1, AC098484.2, AC098614.1,
AC098649.1, AC098828.2, AC098850.2, AC098934.4, AC099066.1, AC099314.1, AC099329.2, AC099343.2, AC099344.2, AC099398.1, AC099508.1, AC099518.2, AC099518.6, AC099524.1, AC099541.1, AC099542.1, AC099552.3, AC099554.1, AC099567.1, AC099676.1, AC099681.2, AC099684.3, AC099753.1, AC099786.3, AC099811.4,
AC099811.5, AC100774.1, AC100775.1, AC100778.1, AC100778.3, AC100788.1, AC100791.1, AC100791.2, AC100791.3, AC100793.2, AC100801.1, AC100803.3, AC100810.3, AC100827.4, AC100830.2, AC100830.3, AC100835.1, AC100871.2, AC100872.2, AC102953.2, AC103591.3, AC103691.2, AC103702.1, AC103719.1, AC103724.3,
AC103739.1, AC103739.2, AC103809.1, AC103843.1, AC103858.2, AC103876.1, AC103925.1, AC103952.1, AC103987.2, AC104002.3, AC104036.1, AC104051.1, AC104066.3, AC104113.1, AC104123.1, AC104129.1, AC104135.1, AC104151.1, AC104184.1, AC104187.1, AC104393.1, AC104411.1, AC104435.2, AC104461.1, AC104463.1,
AC104472.1, AC104506.1, AC104521.1, AC104532.2, AC104534.1, AC104564.2, AC104564.3, AC104564.4, AC104564.5, AC104640.1, AC104653.2, AC104662.2, AC104664.1, AC104667.1, AC104758.2, AC104758.4, AC104777.1, AC104785.1, AC104794.3, AC104794.4, AC104794.5, AC104823.1, AC104964.2, AC104984.1, AC104984.3,
AC104984.5, AC104985.1, AC104996.1, AC105020.5, AC105020.6, AC105137.2, AC105177.1, AC105206.1, AC105219.2, AC105219.3, AC105265.4, AC105271.1, AC105275.1, AC105275.2, AC105389.1, AC105390.1, AC105393.2, AC105398.1, AC105429.1, AC105935.1, AC105935.2, AC106028.2, AC106028.3, AC106028.4, AC106028.5,
AC106037.3, AC106739.1, AC106744.1, AC106745.1, AC106782.5, AC106789.1, AC106791.2, AC106795.2, AC106795.3, AC106799.1, AC106820.3, AC106820.4, AC106822.1, AC106874.1, AC106875.2, AC106886.3, AC106900.1, AC107021.1, AC107072.1, AC107079.1, AC107214.2, AC107241.1, AC107294.1, AC107294.3, AC107373.2,
AC107375.1, AC107396.1, AC107463.1, AC107884.2, AC107909.1, AC107926.1, AC107982.2, AC108002.1, AC108025.1, AC108058.1, AC108067.1, AC108102.1, AC108134.2, AC108134.3, AC108136.1, AC108142.1, AC108449.3, AC108472.1, AC108482.1, AC108488.1, AC108673.2, AC108673.3, AC108676.1, AC108681.1, AC108693.2,
AC108751.4, AC108865.1, AC108868.2, AC109322.1, AC109347.2, AC109349.1, AC109439.2, AC109460.4, AC109462.1, AC109462.2, AC109464.1, AC109464.2, AC109479.3, AC109492.1, AC109992.2, AC110058.1, AC110285.2, AC110285.5, AC110285.6, AC110716.2, AC110769.1, AC110769.2, AC111149.2, AC111152.2, AC111170.2,
AC111182.1, AC112176.1, AC112219.2, AC112220.2, AC112220.3, AC112236.2, AC112484.1, AC112484.3, AC112512.1, AC112693.1, AC112721.2, AC112907.1, AC112907.3, AC113139.1, AC113146.1, AC113189.1, AC113189.3, AC113194.1, AC113346.1, AC113347.4, AC113391.1, AC113391.2, AC113398.2, AC113418.1, AC114271.1,
AC114284.1, AC114488.3, AC114489.1, AC114730.1, AC114730.2, AC114760.2, AC114776.1, AC114781.2, AC114803.1, AC114808.2, AC114810.1, AC114956.1, AC114956.3, AC115099.1, AC115102.1, AC115618.1, AC115618.2, AC115622.1, AC116021.1, AC116025.2, AC116036.2, AC116096.1, AC116312.1, AC116337.3, AC116348.1,
AC116348.3, AC116351.2, AC116366.1, AC116456.1, AC117383.1, AC117386.1, AC117386.2, AC117394.2, AC117490.2, AC117498.1, AC117500.3, AC117944.1, AC117945.1, AC118344.1, AC118345.1, AC118553.1, AC118658.1, AC118755.1, AC118755.2, AC119396.1, AC119403.1, AC119424.1, AC119427.1, AC119677.1, AC120024.1,
AC120053.1, AC120114.2, AC120498.2, AC120498.8, AC120498.9, AC121247.1, AC121338.1, AC121338.2, AC121757.1, AC121761.2, AC121764.1, AC122134.1, AC122138.1, AC122683.1, AC122694.1, AC122710.1, AC122710.2, AC123595.1, AC123595.2, AC123768.2, AC123786.1, AC123912.1, AC124045.1, AC124066.1, AC124067.4,
AC124069.1, AC124276.1, AC124283.1, AC124283.3, AC124319.2, AC124861.1, AC124944.1, AC125257.1, AC125257.2, AC125421.2, AC125494.1, AC125494.3, AC125603.1, AC125603.3, AC125603.4, AC125611.3, AC125613.1, AC125807.2, AC126175.2, AC126177.3, AC126323.6, AC126696.1, AC126755.3, AC126763.1, AC126768.1,
AC126768.2, AC126773.3, AC126773.6, AC127002.2, AC127024.3, AC127024.4, AC127024.5, AC127024.6, AC127029.2, AC127496.3, AC127496.4, AC127496.5, AC127496.6, AC127502.2, AC127521.1, AC127522.1, AC127537.1, AC128687.2, AC128709.1, AC128709.3, AC129492.2, AC129507.3, AC129510.1, AC130324.1, AC130324.2,
AC130324.3, AC130343.2, AC130371.1, AC130371.2, AC130650.1, AC130650.2, AC130710.1, AC130895.1, AC131009.2, AC131009.3, AC131157.1, AC131159.1, AC131159.2, AC131212.1, AC131235.3, AC131238.1, AC131274.1, AC131274.4, AC131391.1, AC131649.1, AC131934.1, AC131971.1, AC132192.1, AC132217.1, AC132219.1,
AC132803.1, AC132825.3, AC132872.1, AC132872.2, AC132872.3, AC132938.1, AC133539.1, AC133540.1, AC133550.3, AC133552.5, AC133919.1, AC133919.2, AC134043.2, AC134312.1, AC134312.3, AC134312.4, AC134312.6, AC134349.1, AC134407.1, AC134682.1, AC134772.1, AC134775.1, AC135012.1, AC135048.2, AC135048.3
